Organism: Mus musculus
Source: RegNetwork

Targets (722):
Mylip Zdhhc3 Zbtb18 Pde10a Nars1 Siglec1 Lhfpl2 Mtf1 Nherf2 Rbpj Gabra3 Klhl14 Slc24a3 Gpr21 Frs2 Ttc14 Akap1 Gramd1b Pds5b Ndp Ado Gpr137c Rtca Ibtk Bach1
Dock9 Egr2 Daam1 Tacc2 Sfmbt2 Pitpnc1 Sun1 Erlin1 Tafa1 Rad21 Cic Jarid2 Esrrg Rhoa Cdh10 Fry Gid4 Pkdcc Kalrn Rassf2 Tfe3 Ccng2 Ubash3b Sybu Klhl18
Gata2 Pnisr Nacc2 Tub Tsc1 Ppp4r3a Map3k20 Nckap5 Ptpro Fst Luzp1 Erc2 Fam135a Tshb Herpud2 Calm3 Dkk3 Tob1 Astn1 Arhgef17 Fbn1 Ddx3y Soat1 Rasl2-9 Cpeb2
Tcf4 Slc51a Npc1 Col27a1 Nol4l Negr1 Kcnk10 Styx Grp Eomes Slc41a1 Arl1 Cnep1r1 Dll1 Slc30a7 Asxl2 Slx4 Ptpre Ager Fnip1 Pcgf3 Ccdc28a Cacna1h Sim2 Prpf38b
Sdk1 Creb1 Nfyc Cdc42 Map1b Ikzf2 Rbfox2 Tbx3 Ube2d3 Gnaq Tagap1 Atrx Mark1 Pik3r3 Pax9 Hand1 Ankrd44 Rbm47 Sypl1 Nova1 Fam20c Nkx2-3 Pcdh8 Kmt2e Ldlrad4
Crisp3 Ddx3x Otud4 Tent4b Ppm1h Rfx1 Wwp2 Trip12 Zfp148 Cask Lurap1l Zfp512b Lrrc4 Dhx9 Pitpna Aff4 Iqgap2 Rassf3 Cldn11 Bcl2l11 Hps6 Ubqln3 Npas3 Dab2ip Fmn2
Cacna1i Kmt5b Smad6 Lmbr1l Yy1 Hycc2 Cnot2 Hecw1 Slc45a3 Gdf11 Pten Gpm6a Cxxc5 Adam10 Arx Dock4 Cdc27 Hmx3 Ube2g1 Ccnc Hnrnpu Atp2b3 Sertad2 Ccne2 Atp2a2
Qser1 Nsf Fhl3 Usp28 Slco6c1 Sbno1 Ankib1 Gpr158 Hand2 Kcna1 Lce3f Snn Ccnjl Morc3 Bsn Pik3cb Caln1 Fndc3b Lgalsl Twist1 Stard13 Cdkn1c Arrdc4 Mup4 Tfb1m
Chka Camk2n1 Tbc1d12 Kif3b Clec16a Nefm Slitrk5 Baz2b Sdc2 Necap1 Rgs7bp Grhl1 Itprid2 Traf3 Fstl1 Rabgap1l A630012P03Rik Ube2z Slc5a3 Rnf4 Nrg1 Zcchc2 Stk39 Sema3a Gria3
Syne1 Sgk3 Acsl3 Glce Tmem87a Klf6 Braf Hivep1 Ppp1r9a Kif5b Eif5b Pp2d1 Baz2a Nwd2 Csmd3 Fasl Ptprd Slc25a32 Adgra2 Dcaf8 Pate14 Tbl1xr1 Dnajb9 Snx7 Dpy30
Dynlt3 Adamtsl1 Zfhx3 Cfap20 Pramel3a Tor1aip2 Snx30 Med19 Foxn2 Itgav Wdr13 Rab23 Sox11 Prc1 Akt1 Selenot Scn8a Dclk2 Snx18 Gxylt1 Cpeb3 Avl9 Pcdh9 Lsm14b Ddit4
Tfdp2 Foxg1 Nudcd3 Scai 5330439B14Rik Man2a1 Ndufa5 Zfp654 Rbpms2 Nfib Cxcl13 Edem1 Ski Dnm1l Sgpp1 Snx25 Oaz3 Ccnl2 Fam110b Dnmt3a Chmp7 Adm Mgll Josd1 Slc25a51
Sik1 B230219D22Rik Zbtb34 Lin54 Myh9 Hcn2 Hif1a Skor1 Robo1 Ro60 Wdfy3 Elk4 Desi1 Angptl2 Cd209a Rbm27 Dema1 Myo5a Tead1 Nptn Trp63 Bcat2 Ppcs Nsg1 Ms4a13
Eif4g1 Ryr3 Azin1 Mitf Srpk2 H3f3b Has2 Golga1 Rbbp6 Eloa Tulp4 Fbxo28 Dsc2 Spata1 Fosl2 Ppp1r12c Dock5 Rfx6 Ep300 Aars1 Zfp827 Fnip2 Arhgap29 Gpbp1l1 Rnf38
Mier3 Mfhas1 Uqcrfs1 Adcy3 Tnrc6b Ing2 Hnf1b Oser1 Sertad3 Bcl11b Pik3ca Gpr85 Rnf103 Cracd Dnajc4 Zfx Tgif1 Sfxn1 Akap10 Cdk16 Eif4g2 Nol7 Sdc3 Smad4 Rgs9bp
Cadm2 Mup20 Prdm13 Peak1 Plekha6 Ahcyl1 G3bp2 Gm15127 Ibsp Prl Slc32a1 Srpra Pdgfd Phf3 Sesn3 Opcml Slc6a1 Pmepa1 Snapc1 Phlpp2 Chst7 Per2 E2f8 Has3 Endou
Nfat5 Bgn Ccdc178 Abhd13 Itga6 Prkar2b 1810055G02Rik Jmy Hhip Actl11 Dcaf6 Rtn4 Trappc13 Arrdc3 Cd2ap S1pr1 Gtf2a1 Cntn4 B3galt2 Eps8 Cd69 Ptger4 Fbxw7 Fam76b Ranbp9
Cnnm4 Btg2 Wrnip1 Dbt Rab8b Cebpa Tmem229a Fhip2a Cdca7l Ctnnbip1 AI593442 Ubr5 Sphk2 Mast4 Cep55 Kat2b Sec24c Vim Polk Pdzd8 Fzd10 Dcbld1 Golga4 Pdzd2 Myo1b
Slc30a4 Pip5k1c Nlk Jade2 Trio Greb1l Smurf1 Crem Plekhm1 Cul4b Adk Iffo2 Tob2 Csmd1 Nxnl2 Dscaml1 Itpr1 Dsg1b 4930523C07Rik Hspa4l Trak2 Tubgcp6 Lrch1 Dcp1a Pgam1
Btbd8 Nectin1 Tmigd1 Hcrtr1 Cntn1 Mamdc2 Lrrc8d Lin28b Snap91 Npnt BC094916 Tef Fryl Mtmr7 Ppil1 Il17rd Klhl29 Nsd3 Slc12a5 Ackr3 Gpr173 Cpeb1 Anxa3 Myo18a Cep41
Rgs17 Nox4 Cdh8 Herc2 Pcmtd1 Epha7 Ott Dnajc30 Col12a1 Ube4b Macir Trim30d Ppp1r8 Rap1b Fundc1 Gfpt1 Armc1 Abat Setd5 Mrpl33 Xrn1 Pcbp1 Nsmf Prkar1a Wasf3
Plekha1 Prdm16 Zfp711 Zfc3h1 Zdhhc5 Zfyve21 Yipf4 Taf5 Kdm5c C77370 Nap1l3 Trhde Ubac2 E2f3 Gfpt2 Epha8 Exoc5 Adam19 Zfhx4 Osbpl8 Ttc9 Rrbp1 Prkab2 Hmga2 Dtx2
Dync1i1 Klf4 Slc25a36 Adamtsl3 Ccdc160 Pcolce2 Insyn2b Pax3 Dzip3 Fnbp4 Tagap Dpp10 Dcx Chd9 Fmr1 Rsbn1 Pikfyve Klf2 Lats1 Atxn1l Dennd4b Dmrtc1c1 Map2k4 Nkrf Sobp
Itm2b Tmem184b Ric1 Lonrf3 Ergic2 Sp1 Brms1l Zfp384 Bltp1 Prmt2 Smad7 Fhl2 Nufip2 Rps6ka4 Gria4 Tecpr2 Dmrtc1a Marchf8 Kcnc4 Phtf2 Ugp2 Fbxo33 Pitpnm2 Cdc14a Mup3
Gpc6 Mael Arid1b Nrf1 Zbtb10 Rab14 Dus2 Tent4a Aatk Ralgps2 Rfx7 Syn2 Rpl15 Vps54 Rbl2 Rab3c Pdcl Ptprj Fga Sec24a Dmxl1 Elovl4 Kcnk3 Runx1t1 Syndig1
Myt1l Pip4k2c Bcl11a Map3k1 Cbln4 9130221H12Rik Aida Foxp2 Dusp10 Myo10 Tspan7 Wnk3 Wasl Slc12a2 Xylt2 Hoxb8 Mpp1 Far1 Zfpm2 Robo2 Mmd Naa15 Ptx3 Clk3 St8sia6
Rps6kb1 Gramd2b Ppp1r37 Zeb2 Zbtb40 Bahcc1 Acbd3 Scn3a Rnf180 Evi5 Itga5 Lats2 Appl1 Isca1 Gnpda2 Gata6 Nsmaf Fcho2 Gap43 Cops2 Tcf21 Pafah1b1 Glyr1 Klhdc10 Atf7ip
Gria1 Bsdc1 Gpr180 Grm7 Mtap Rev3l P2ry13 Socs5 P3h3 Itga8 Stx11 Pcdh10 Slc17a6 Insig1 Prrc2b Med29 Mboat2 Atxn3 Farp1 Snx10 Spryd4 Cend1 Slc38a2 Rnf44 Adam23
Nfia Nomo1 Hnrnpa2b1 Ark2n Tpcn1 Jade1 Limch1 Mcl1 Atp8b1 Rprd2 Rhpn2 Zbtb37 Mycbp2 Slc9a1 Ptprk Clip4 Lin28a Alpk3 Col1a2 Ube2w Sgk1 Fubp1

Regulator: mmu-miR-363-3p
